integral component of endoplasmic reticulum membrane
Mus musculus, miEAA, miRPathDB GO Cellular component mature

microRNAs (13):
- mmu-miR-3058-5p
- mmu-miR-3074-1-3p
- mmu-miR-331-3p
- mmu-miR-673-3p
- mmu-miR-1968-5p
- mmu-miR-486b-5p
- mmu-miR-291a-5p
- mmu-miR-335-5p
- mmu-miR-328-3p
- mmu-miR-486a-5p
- mmu-miR-33-5p
- mmu-miR-291b-5p
- mmu-miR-409-3p
